Gene list: pyrimidine-containing compound biosynthetic process
Species: Homo sapiens
Database: Harmonizome dataset GO Biological Process Annotations
Description: The chemical reactions and pathways resulting in the formation of a pyrimidine-containing compound, i.e. any compound that contains pyrimidine or a formal derivative thereof. (Gene Ontology, GO_0072528)
Link: http://amigo.geneontology.org/amigo/term/GO:0072528
Set type: biological process
Association: gene-biological process associations from curated gene annotations
Measurement: association by literature curation

Genes (37):
AK5, CAD, CDA, CMPK1, CMPK2, CTPS1, CTPS2, DCK, DCTD, DHFR2, DHODH, DPYD, DTYMK, DUT, NME1, NME3, NME4, NME5, NME6, NME7, NME8, NME9, PRPS1, RP2, TBPL1,
TK1, TK2, TPK1, TYMP, TYMS, UCK1, UCK2, UCKL1, UMPS, UPP1, UPP2, UPRT
